Organism: Homo sapiens
Source: MSigDB C2, Enrichment Map gene sets

Genes (14):
- CREBBP (CREB binding lysine acetyltransferase)
- FASLG (Fas ligand)
- HRAS (HRas proto-oncogene, GTPase)
- PAX3 (paired box 3)
- PML (PML nuclear body scaffold)
- PRAM1 (PML-RARA regulated adaptor molecule 1)
- RARA (retinoic acid receptor alpha)
- RB1 (RB transcriptional corepressor 1)
- SIRT1 (sirtuin 1)
- SP100 (SP100 nuclear body protein)
- SUMO1 (small ubiquitin like modifier 1)
- TNF (tumor necrosis factor)
- TNFRSF1A (TNF receptor superfamily member 1A)
- TNFRSF1B (TNF receptor superfamily member 1B)

Pathway: BIOCARTA_PML_PATHWAY
